# glucan metabolic process

Organism: Dictyostelium discoideum
Source: Gene Ontology annotations
Aspect: biological process
Evidence codes: IEA electronic annotation

The chemical reactions and pathways involving glucans, polysaccharides consisting only of glucose residues.

Genes annotated directly (1):
- glgB (1,4-alpha-glucan branching enzyme): involved in, IEA

Further genes annotated to more specific terms (22):
- agl (glycogen debranching enzyme)
- atg10 (autophagy protein 10)
- atg12 (autophagy protein 12)
- atg18 (WD repeat domain phosphoinositide-interacting family protein)
- atg3 (autophagy protein 3)
- dcsA (UDP-glucose:1,4-beta-D-glucan 4-beta-D-glucosyltransferase)
- DDB_G0268446 (cellobiohydrolase I)
- DDB_G0277419 (hypothetical protein)
- DDB_G0277757 (hypothetical protein)
- DDB_G0282057 (hypothetical protein)
- DDB_G0286025 (galactose-binding domain-containing protein)
- DDB_G0286061 (hypothetical protein)
- glcS (glycogen synthase)
- glkA (GSK family protein kinase)
- glpD (glycogen phosphorylase 2)
- glpV (glycogen phosphorylase 1)
- gluA (beta glucosidase)
- iplA (Ca2+ channel)
- midA (DUF185 family protein)
- ugpB (UDP-glucose pyrophosphorylase 2)
- uppA (UDP-glucose pyrophosphorylase)
- wdr45l (WD repeat domain phosphoinositide-interacting protein 3)

Identifier: GO:0044042
Synonyms: glucan metabolism
Parent terms: is a polysaccharide metabolic process
Child terms with annotated genes: glycogen metabolic process (16); glucan biosynthetic process (5); glucan catabolic process (15); beta-glucan metabolic process (3)
